Gene list: rar
Species: Homo sapiens
Database: Harmonizome dataset GeneRIF Biological Term Annotations
Set type: biological term
Association: gene-biological term associations from literature-supported statements describing functions of genes
Measurement: association by literature curation

Genes (28):
NFKB1 RXRG RXRA NCOA1 NCOR2 ELAVL1 CREB1 ESR2 ASH1L ETV6 CRABP2 RAB11FIP3 TNFRSF12A AFP PPARG DAPK1 CDKN2A RARB RARG PTGS2 PTEN ADAM10 SOX9 RARA MYC
PML VDR CDKN1A
